Organism: Homo sapiens
Source: Enrichr library Elsevier Pathway Collection
Set type: genes taking part in a curated pathway
Resource: http://www.transgene.ru/disease-pathways/

Genes (9):
AKT1, DRD2, EGFR, GAB1, GRB2, NFKBIA, PDPK1, SRC, TRPC1

Set: DRD2 -> TRPC1 Transcription
